Organism: Homo sapiens
Source: Probes & Drugs

Targets (14):
- ADORA1 (adenosine A1 receptor): biochemical pActivity 6.0
- ADORA2A (adenosine A2a receptor): biochemical pActivity 6.08
- ADORA2B (adenosine A2b receptor): biochemical pActivity 6.08
- ALDH1A1 (aldehyde dehydrogenase 1 family member A1): biochemical pActivity 4.5
- CHRM1 (cholinergic receptor muscarinic 1): biochemical pActivity 6.35
- CYP1A2 (cytochrome P450 family 1 subfamily A member 2): biochemical pActivity 6.0
- CYP3A4 (cytochrome P450 family 3 subfamily A member 4): biochemical pActivity 5.4
- HPGD (15-hydroxyprostaglandin dehydrogenase): biochemical pActivity 4.55
- HSD17B10 (hydroxysteroid 17-beta dehydrogenase 10): biochemical pActivity 4.85
- KDM4E (lysine demethylase 4E): biochemical pActivity 4.5
- MAPK1 (mitogen-activated protein kinase 1): biochemical pActivity 6.8
- PMP22 (peripheral myelin protein 22): biochemical pActivity 4.42
- THPO (thrombopoietin): biochemical pActivity 4.9
- TSHR (thyroid stimulating hormone receptor): biochemical pActivity 4.4

Compound: DEPX
